Gene set: PMC11326265__F7
Species: Homo sapiens
Database: Harmonizome dataset PFOCR Pathway Figure Associations 2024
Description: The effect of miR-1 loss on glycolytic and pentose phosphate enzymes and intermediates (Pathway Figure Optical Character Recognition, )
Study: PMC11326265
Link: https://pfocr.wikipathways.org/figures/PMC11326265__F7.html
Set type: pathway
Association: protein-pathway associations extracted from figures in published literature
Measurement: association by literature curation

Genes (10):
- PTBP1 (polypyrimidine tract binding protein 1)
- H6PD (hexose-6-phosphate dehydrogenase/glucose 1-dehydrogenase)
- PDK4 (pyruvate dehydrogenase kinase 4)
- GAPDH (glyceraldehyde-3-phosphate dehydrogenase)
- GPI (glucose-6-phosphate isomerase)
- SLC16A3 (solute carrier family 16 member 3)
- ENO1 (enolase 1)
- PGD (phosphogluconate dehydrogenase)
- G6PD (glucose-6-phosphate dehydrogenase)
- ALDOA (aldolase, fructose-bisphosphate A)
